microRNA set: NONHSAG055098
Species: Homo sapiens
Database: miEAA, NPInter precursor

microRNAs (1):
- hsa-mir-29c
